GO0002087 regulation of respiratory gaseous exchange by neurological system process
Homo sapiens, miEAA, miRWalk GO mature

microRNAs (21):
hsa-miR-100-5p hsa-miR-10a-5p hsa-miR-122-5p hsa-miR-124-3p hsa-miR-148b-3p hsa-miR-155-5p hsa-miR-195-5p hsa-miR-199a-3p hsa-miR-199a-5p hsa-miR-19a-3p hsa-miR-21-5p hsa-miR-212-3p hsa-miR-25-3p hsa-miR-26b-5p hsa-miR-30b-5p hsa-miR-331-3p hsa-miR-335-5p hsa-miR-425-3p hsa-miR-7-5p hsa-miR-802 hsa-miR-92a-3p
